Organism: Homo sapiens
Source: miEAA, GO Annotations indirect mature

microRNAs (45):
- hsa-miR-6849-3p
- hsa-miR-4635
- hsa-miR-507
- hsa-miR-377-5p
- hsa-miR-1224-3p
- hsa-miR-3680-3p
- hsa-miR-5186
- hsa-miR-658
- hsa-miR-25-5p
- hsa-miR-3925-3p
- hsa-miR-363-3p
- hsa-miR-500a-3p
- hsa-miR-25-3p
- hsa-miR-6840-3p
- hsa-miR-889-3p
- hsa-miR-1306-5p
- hsa-miR-1294
- hsa-miR-6134
- hsa-miR-483-3p
- hsa-miR-455-3p
- hsa-miR-205-5p
- hsa-miR-199b-5p
- hsa-miR-6086
- hsa-miR-7854-3p
- hsa-miR-450b-5p
- hsa-miR-199a-5p
- hsa-miR-665
- hsa-miR-33a-5p
- hsa-miR-32-5p
- hsa-miR-6499-3p
- hsa-miR-766-3p
- hsa-miR-92b-3p
- hsa-miR-129-5p
- hsa-miR-578
- hsa-miR-4695-5p
- hsa-miR-508-5p
- hsa-miR-1277-5p
- hsa-miR-6720-5p
- hsa-miR-6516-5p
- hsa-miR-557
- hsa-miR-367-3p
- hsa-miR-6512-3p
- hsa-miR-33b-5p
- hsa-miR-1825
- hsa-miR-92a-3p

microRNA set: sphingolipid activator protein activity (GO:0030290)
